# heme biosynthetic process

Organism: Saccharomyces cerevisiae S288C
Source: Gene Ontology annotations
Aspect: biological process
Evidence codes: IBA biological aspect of ancestor; IEA electronic annotation; IGI genetic interaction; IMP mutant phenotype; ISS sequence or structural similarity; RCA reviewed computational analysis

The chemical reactions and pathways resulting in the formation of heme, any compound of iron complexed in a porphyrin (tetrapyrrole) ring, from less complex precursors.

Genes annotated directly (14):
- HEM3 (hydroxymethylbilane synthase): involved in, IMP PMID:14559249; IMP PMID:323256; IBA; IEA; 1 more
- HEM14 (oxygen-dependent protoporphyrinogen oxidase): involved in, IMP PMID:7035824; RCA
- HEM13 (coproporphyrinogen oxidase): involved in, IMP PMID:7035824; IBA; IEA; RCA
- HEM15 (ferrochelatase HEM15): involved in, IMP PMID:7035824; IEA; IBA; RCA
- HEM1 (5-aminolevulinate synthase): involved in, IMP PMID:323256; IMP PMID:7035824; IBA; IEA; 1 more
- COX10 (protoheme IX farnesyltransferase): involved in, IEA
- YMC1 (organic acid transporter): involved in, IGI with HEM25 PMID:26821380
- HEM12 (uroporphyrinogen decarboxylase HEM12): involved in, IMP PMID:14559249; IMP PMID:1471989; IMP PMID:7035824; IBA; 1 more
- HEM25 (Hem25p): involved in, IMP PMID:19412178; IGI with YMC1 PMID:26821380; IMP PMID:26821380; IMP PMID:27476175
- AAC1 (ADP/ATP carrier protein AAC1): involved in, IGI with PET9 PMID:18728780; IGI with AAC3 PMID:18728780
- HEM4 (uroporphyrinogen-III synthase HEM4): involved in, IMP PMID:14559249; IMP PMID:18042043; RCA
- MET1 (uroporphyrinogen-III C-methyltransferase): involved in, RCA
- MET8 (bifunctional precorrin-2 dehydrogenase/sirohydrochlorin ferrochelatase MET8): involved in, RCA
- HEM2 (porphobilinogen synthase HEM2): involved in, IMP PMID:14559249; IMP PMID:323256; ISS; IBA; 1 more

Further genes annotated to more specific terms (2):
- COX15 (Cox15p)
- YAH1 (adrenodoxin)

Identifier: GO:0006783
Synonyms: haem biosynthesis; haem biosynthetic process; heme anabolism; heme biosynthesis; heme formation; heme synthesis
Parent terms: is a porphyrin-containing compound biosynthetic process; is a heme metabolic process; is a pigment biosynthetic process
Child terms with annotated genes: heme A biosynthetic process (3); siroheme biosynthetic process (2); heme O biosynthetic process (1)
